Disease: craniofaciocardiohepatic syndrome
Species: Xenopus laevis
Database: Alliance of Genome Resources disease annotations
Description: A syndrome characterized by orofacial clefting, congenital heart disease, tall stature with variable dysmorphic features, gastrointestinal involvement, and developmental delay that has material basis in heterozygous mutation in the AMOTL1 gene on chromosome 11q21.
Identifier: DOID:0070791
Synonyms: CFCHS
Parent terms: is a orofacial cleft; is a autosomal dominant disease; is a congenital heart disease; is a liver disease
Evidence codes: IEA electronic annotation

Associated genes (2):
- amotl1.L (angiomotin like 1 L homeolog): implicated via orthology, IEA based on AMOTL1 (Hsa)
- amotl1.S (angiomotin like 1 S homeolog): implicated via orthology, IEA based on AMOTL1 (Hsa)
